Compound: cholesterol
Species: Homo sapiens
Database: DSigDB
Evidence: PubChem bioassay activity

Targets (1):
- NFE2L2 (NFE2 like bZIP transcription factor 2): Potency 54.4827 uM
